Organism: Homo sapiens
Source: Enrichr library CellMarker 2024
Set type: marker genes of a cell type
Resource: http://bio-bigdata.hrbmu.edu.cn/CellMarker/

Genes (27):
PCBP1, ARID1A, ID3, TFAP4, CTLA4, CD22, B2M, RFX7, SDC1, CD27, CD19, CD86, FOXO1, E2F2, SMARCA4, CD38, TP53, MS4A1, FBXO11, GNAI2, GNA13, MYC, CD80, DDX3X, TCF3,
RHOA, CCND3

Gene set: B Cell Lymph Human
